# E2f1 (E2F transcription factor 1) (part 3 of 3)

Organism: Mus musculus
Source: TFLink, small- and large-scale evidence

Targets, continued:
Eya1, Galm, Mdfic, Smu1, Samd1, Nptxr, Fst, Rgs9, Ndufs8, Prpf4b, Rmdn3, Hmgb1, Abcb8, Ahsa2, Smc4, Eif4a2, Hexa, Zfp628, 1700020L13Rik, Akt1s1, Srrm1, Zfp874b, Abtb3, Rbmxl1, Tsc22d2,
Jmy, Fam3a, Ep300, Ppp1r3c, Ntan1, Tcof1, Frat2, Ptpdc1, Jcad, Fetub, Dnajb12, Oscp1, Zfp459, Mysm1, Pik3c2g, Lcorl, Prdm15, Kpna1, Myl2, Adcy9, Cdc50a, Pex12, Slc27a2, Ust, Sema6a,
Fsd1l, Macir, Bbs9, Ing1, Hmox1, Acacb, Tm7sf2, Zscan4e, Ralgps2, Eif4b, Eef1e1, Smarcd2, Pigs, Rab5b, Pcgf2, Casd1, Ctc1, Mmp11, Agrn, Mrpl3, Zfp260, Gjb3, Rnf225, Golga7, Ldb1,
Lrif1, Zfp408, Tbcel, Vps37d, Rps6ka4, Slc7a1, Tpd52l1, Slc10a7, Ulk3, Tmem256, Ppp2cb, Phlpp2, Nbl1, Tspan7, Tomm20, Arhgef1, Cep104, Zfp148, Thoc2, Psat1, Ppp3cb, Zcchc10, Tdp2, Cdr2l, Iffo2,
Slc38a4, Xpo5, Dock4, Cltb, Gins4, Dio3, Ppp1r9b, Nox4, Amigo1, Klhl7, Med13l, Tbxas1, Pdcd2l, Actr8, Pdk1, Mkks, Mpped2, Zfp575, Taf1d, Flywch1, Mcm8, Glis3, Asah1, Cdk9, Psmb4,
Eef1akmt1, Zfp597, Pbrm1, Lifr, Daw1, Amdhd2, Ttc39d, Nup214, Dlx6, Txnrd1, Ssu72, Zfp174, Letm1, Nae1, Kcnc4, Dym, Syde1, Egr3, Ecpas, Qtman, Dhx33, Ccdc6, Gmppa, Ptgs2, Lrrc20,
Lrrc46, Stx1a, Tmem168, Surf1, Kit, Bacc1, Pcdh1, Wee1, Map1lc3b, Inppl1, Lypd6, Fkbp8, Pdxp, Tm9sf3, 2310033P09Rik, Gosr2, Ccl5, Anapc16, Sema4b, Amigo2, Rabif, Rtkn, Slc6a11, Kcnn1, Sdha,
Nr1h2, Tmbim4, Zfand2a, Mc2r, Zcchc17, Rab13, Dcaf1, Gtf2a2, Lysmd2, Spryd3, Alg9, Atpsckmt, Ubap2, Hdhd2, Kazn, Clhc1, Cln6, Tlk1, Cpsf4l, Dynlrb1, Zfp703, Rreb1, Mrpl36, Ube2m, Kiaa0100,
Tcf4, Usb1, Rundc3b, D2hgdh, H2ac25, Chrna4, Zfp296, Frmd6, Hvcn1, Actr6, Robo1, Rnf40, Tmtc3, Ddx52, Arpc1b, Lrig3, Sdhc, Gm11110, Ndrg4, Kdm3a, Lrrc57, Scyl3, Tmem167, Ogfod2, Nsmce1,
Slc71a2, Gamt, Clk1, Naa40, Dna2, Sumo2, Luzp1, Rsph3a, Tdg, Pttg1, Ankrd42, Smim11, Nup188, Nkx1-2, Efhc1, Ctu2, Kansl1l, Coro2a, Ndufaf4, Pan3, Unc5a, Atp1b1, Helq, Clptm1, Cask,
Psap, Fgr, Mief1, Mavs, Rnf7, Fancg, Srsf9, Ggnbp2, Dtx3l, Ift81, Fam53a, Cox10, Sema6d, Ube2o, Galnt16, Ube4a, Dapp1, Gnl1, Arsg, Golph3l, Taf11, Zfp687, Idh2, Exosc8, Lrrc47,
Tle4, Bbc3, Clba1, Sap30l, Ift57, Akap7, Rcn2, Fhit, Zfr, Commd9, Vamp3, Taz, Esrp2, Frmpd1, Rpl36, Mad2l2, Prpf3, Thyn1, Foxn4, Zzef1, Kdm4b, Ptpn12, Klf8, Hnrnph3, Trp53rkb,
Ist1, Prrg3, Lamtor4, Gm10549, Plekha5, Prkrip1, Sack1b, Med22, Crat, Srsf10, Cdk18, Lsm3, Serpini1, Zfp326, Exoc3, Snx13, Ints5, Hmgb2, Higd2a, Acbd7, Nfrkb, Rbbp9, Adamts20, Ranbp2, Stkld1,
Lrp8, Cenph, Auh, C1galt1, Jmjd4, Pcbp1, Pan2, Bmper, Kbtbd3, Fbxw17, She, Nrbf2, Upf3a, Sumf2, Gpatch4, Epg5, Ska2, Sec23b, Tsku, Tmem191, Nanos2, Sec23a, Abtb2, Shroom2, Ccdc51,
Pex7, Rsf1, Fbxo47, Dsg2, Myl4, Spryd7, Pfkm, Nagpa, Zc3h8, Klhdc2, Jpt1, Spry4, Gmfg, Kbtbd2, Lat2, Cops7a, Marveld2, Jdp2, Itfg2, Xrcc6, Arhgap21, Haghl, Pigm, Ap3d1, Ints6,
Prpf38a, Slc31a2, Zfp383, Polr1a, Med28, Fancl, Tmem107, Lzts3, Msantd3, Dhx15, Parg, Supt3, Cnot12, Septin8, Nsmaf, Prr16, Gmpr, Camkk1, Twnk, Zyg11b, Fam163b, Taf15, Cox20, Synrg, Ndufs7,
Cep170b, Txn1, Fbxl14, Smg9, Cdk5rap2, Etv3, Ccnl1, Tbx18, Chst1, Erh, Rnf10, Rtn4ip1, Sms, Vash1, Hspa13, Bend3, Zfp706, Mlh3, Bend5, Hint1, Dpysl2, Ip6k2, Nfkbie, Rcor2, Hebp2,
Ankrd39, Mak, Msrb2, H2bc9, Mbnl2, Ccnb1, Gcdh, Mapk15, Lgr4, Dnajb9, Txlng, Rpl31, Morc1, Ncbp2, Spink10, Gm26938, Sec11c, Wwox, Ppox, Fam204a, Cdkn1a, Alox5ap, Mier2, Chd2, Klhl10,
Dbil5, 1700001O22Rik, Ahi1, Cenpf, Zfp57, Gabrb1, Cox18, Exoc4, Psma5, Brwd3, Rbm39, Plekhg5, Dolpp1, Mapk4, Arl1, Ylpm1, Cmtr1, Fhl1, Arhgef15, Ap1m1, Chkb, Pkp4, Pltp, Tgfb1, Gm37988,
Paics, B4galt6, Wasf1, Nfyb, Med14, Ccl25, Otx1, Psmc4, Phf5a, Vars1, Bet1l, Lima1, Srpk1, Chd7, Arid1a, Adcy3, Rbm14, Dnajb5, Rnft1, Tuba1b, Rasl2-9, Sclt1, Cetn4, Gna15, 2810408A11Rik,
Dgat2, Ptges2, Sh3bp2, Vps39, Tmem158, Sos1, Batf2, Tbcc, Zfp451, Ddx23, Fam98b, Smtn, Orm1, Gramd4, St8sia4, Atl2, Mapk1ip1l, 2610008E11Rik, Slc38a2, Kiaa1522, Brap, Zfp808, Vma21, Bcam, Foxp1,
Itpr3, Atpaf1, Erlin1, Dnajc24, Chka, Rasl11b, Alms1, Ndufs4, Igsf6, Rad1, Snrnp25, Cntnap2, Syngr3, Wnt9a, Sfxn5, Ift38, Cox19, Neurl2, Abhd17a, Pgp, H2-T22, Abhd4, Gm27029, Mto1, Fh1,
Kif24, Hif3a, Pls1, Mbd1, Nelfb, Adam11, Pcmtd1, Notch3, Paxip1, Pip5kl1, Fgfr2, Acvr1, Apmap, Ankrd10, Pms1, Unc13b, Tmppe, Slc35a2, Scfd1, Pip4k2a, Tigd2, Abcb10, Ppp2r2a, Cdc42se2, Ptp4a2,
Furin, Thsd7a, Arhgdig, Hk2, Cdc42ep1, Bcor, Plce1, Mrps25, Arhgef12, Tcf7, Etf1, Hacd2, Syce2, Dnajc12, Henmt1, Asic1, Eif2ak1, Map3k7, Dnajc1, Csnk1g3, Marchf11, Trmt61a, Glod4, Sec14l2, Zfand1,
Camk1, Tmem177, Nos2, Pkm, Ankrd29, Prr13, Zfp605, Kat6a, Cyp2b10, Hyal2, Spag9, Tgm1, Sgcg, Smyd4, Akap8l, Mex3b, Ckb, Tub, Ubr1, Prrc2a, Tmem169, Neurl1a, Chst9, Tmem222, Atp5f1b,
Slc8b1, Hs2st1, Ap4m1, Ube2g1, Echs1, Cby1, Ifitm10, Dynlt2b, Rbm18, Thap1, Mtnd6, Emg1, Rad51b, Pole, Creb3l2, Pno1, Grm4, Mymx, Tle3, Hps6, Dnph1, Aco2, Dhx40, Axin1, Cftr,
Prpf38b, Txndc16, Jade3, Hsd17b11, Cep68, Fam161b, Gm20708, Mtmr14, Micall2, Mybl2, Mospd3, Morn4, Ppp2r3c, Bltp3a, Arf4, Cln5, Ssbp2, Mmab, Eya3, 4930519P11Rik, Chtf18, Lamp2, Cplane1, Fanca, Eif4e3,
Iqce, Nmral1, Cep63, Fam169b, Commd3, Sgta, Cttnbp2, Clcn7, Dusp13, Usp11, Slc6a6, Dgat1, Naa20, Gtf2e2, Gm7008, Tctn3, Prnp, Bora, Nt5dc3, Nedd4l, Vcpip1, Spns2, Pros1, Zmat1, Epha7,
Igf2, Canx, Zbtb47, Cacna1b, Trabd2b, Fgf4, Clstn1, Spidr, Prpf18, Tyw3, Als2, Dcaf10, Wdhd1, Large2, Zfp747, Zfpl1, Snap29, Dnajb14, Desi2, Slc25a10, Gm5617, Zfp319, Rrm2b, Esco1, Usp33,
Cbfb, Erbb3, Timm50, Prmt3, Ddx24, Mbtps1, Vps29, Galnt9, Zfp566, Itfg1, Amot, Sptbn1, Tgif1, Uxt, Polr3d, Cant1, Foxc2, Plbd2, Acvr1b, Mxd4, Fam120a, Kif5c, Zfpm1, Wdr19, Dixdc1,
Rnf126, Rpl39l, Shisa4, Mvk, Npr3, Slc15a3, Trim67, Repin1, Araf, Ino80c, Ccl9, Lingo2, Ndufa2, Timm23, Shisa2, Kalrn, BC049762, Arhgap27, Ica1l, Eif2b3, L3mbtl1, B3gnt2, Cds1, Zfp54, Tpmt,
Epc2, Trh, Kmt5a, Otud6b, Gopc, Ccdc97, P2rx7, Scamp1, Cd248, Ccdc12, Arl4d, Dhx29, Chordc1, Stau1, Rnpepl1, Cdc42, Spast, Sacs, Srebf2, Msn, Rnf31, Cwf19l1, Rxra, Dlgap2, Kcnc1,
Mex3a, Msi1, Rdh5, Sys1, 2700049A03Rik, Appbp2, Scg3, Dusp1, Crnkl1, Maip1, Mki67, Zfand3, Dmc1, Pax6, Ehbp1, Zbtb34, Pias3, Cish, Rpl3, Gm10643, Rxrb, Icam1, Trnp1, Abhd2, Mgat4b,
Adgra3, Pcyox1l, Sel1l, Sgms1, Zbtb10, Wsb1, Parp11, Cth, Nhp2, Gon7, Larp4, Celsr1, Rgs9bp, Mrps16, Zbtb35, Plekhm2, Syn1, Ppan, Lrpap1, Tfb2m, Gosr1, Iqcg, Unc119b, Pycr1, S100a10,
Dusp6, Dop1a, Pnpt1, Atp6ap1, Ccdc157, Blcap, Dnajc6, Vps36, Gtf2e1, Ints11, Mcph1, Csnk1d, Mphosph6, Hsf2, Spag5, Prorsd1, Nrtn, Pld3, Whr1, Zfr2, Poglut1, Wnt11, Asnsd1, Npr2, Zfp760,
Swap70, Gtf3c4, Fbxo39, Fam43a, Acsl4, Ap1ar, Tmcc1, Elk3, Zfp784, Fbxo34, Rwdd4a, Satb1, Rtel1, Psma1, Tafa5, Chtop, Tefm, Ctnna2, Lypd1, Rdh10, Ptpn4, Npm3, Cenpo, Zfp938, Akip1,
Slc4a4, Tph1, Zmym6, Zswim6, Cbl, Sem1, Siglec5, Fbxo3, Zdhhc24, Tubgcp3, Dnajb6, Gstm4, Cenpk, Tmem138, Mprip, Cldn4, Ttc9c, Slbp, Gdf11, Zfat, Hap1, Smad2, Man1c1, Mosmo, Cox7c,
Aasdh, Txndc5, Fam133b, Mast3, Gm10718, Tgfb2, Gm10801, Ctcf, Lrrc4, Ptprc, Larp7, Kdm6a, Tmem198b, Pheta2, Asxl1, Lingo1, Hacl1, Mbip, Mrpl19, Zfyve27, Kdm5b, Nudc, Nras, Spp1, Dennd2a,
Vamp5, Btg3, Erp29, Lrriq3, Zfp41, Pdk3, Taok3, Lyset, Zfp202, Mdn1, Brd10, Srd5a1, Foxa3, Trim28, Tmem170b, Prkar2b, Yap1, Timm44, Gpr160, Ebf1, Lpgat1, Kmt5c, Got1, Tmem9b, Flii,
Vmn1r82, Adamts1, Dusp2, Map6, Pld1, Septin5, Lig3, Niban1, Ifitm3, Atg4b, Arhgef7, Fut8, Plxnb1, Banf1, Tcaim, Tmem117, Mga, Cwc25, Ablim2, Dtnbp1, Ncoa2, Nectin1, Cbx1, Shcbp1, Gpn2,
Zfp280d, Dctn6, Cdc25c, Cog4, Cse1l, Slu7, Nolc1, Ccser2, Hnrnph1, Bcl11b, Baz2b, Ucp2, Smad5, Zc3h12c, Gtpbp2, Atp6v1g2, Hes6, Tmem87a, B4galt2, Enah, Saal1, Scaf8, Mafk, Gstt2, Med25,
Mapk6, Map4k3, Smarcc2, Mrps11, Krit1, Clasrp, Zfp746, N4bp2l1, Zfyve28, Psph, Morc2a, Naa15, Marveld1, Nfia, Zdhhc13, Cybb, Pop7, Mcrip1, Spag4, Osgepl1, Ggta1, Efna3, Tyw5, Pdcd4, Neurl1b,
Rpl14, Ccdc47, Arhgap17, Map4, Stx16, Klf15, Phldb2, Gm10719, H60b, Uqcrc2, Mfsd12, Kifc2, Chpt1, Wfs1, Sik3, Galnt12, Zpr1, Clns1a, Mov10, Map2k3, Mark4, Celf6, Ltbr, Fry, Fhod1,
Ppp2r5d, Thap12, Zfp668, Gm21974, Kif11, H2ax, Ece1, Mrps18c, Marchf5, Trim62, Gtf2a1, Pdxdc1, Eno1, Naa12, Rps19bp1, Zfp943, Scmh1, Mettl9, Tmem19, Eml2, Sirpa, Zfp239, Zfp568, Klc3, Poglut3,
Bptf, Ccndbp1, Tm9sf1, Trim41, Pusl1, Paqr7, Ankrd54, Cpsf6, Cct7, Ccdc87, Lama1, Gm26920, Btbd10, Eps15, Taf1c, Nrros, Map2k4, Aurka, Ntmt1, Pex1, Tcf3, Ier5, Irs1, Ndel1, Hcfc1r1,
P2rx4, Rtn3, Lpp, Snrpc, Hrh3, Tmem151b, Mogs, Apoc2, Ppp4c, Nek9, Asxl3, Cisd2, Trim44, Ccdc61, Nid2, Zfp865, Limd1, Fbxo33, Rpl39, Zdhhc8, Cox6a1, Atg9a, Per2, Atxn2l, Lmtk2,
Manbal, Psmd2, Slx1b, Tsc1, Man2a1, Dnajc4, Dhx32, Fkbp4, Ralbp1, Mmgt2, Tubb2b, Nudt8, Pag1, Mthfd2l, B4gat1, Slc27a3, Tmsb10, Scube3, Mfap1a, Ccdc112, Egr4, Phkb, Fcmr, Lacc1, Zfp691,
Mthfd1l, Drg1, Sned1, Ncbp1, Dcxr, Mecp2, Ank1, Pacs1, Hs3st4, Tspan33, Washc3, Rpl7l1, R3hdm2, Slc7a10, Nipsnap2, Fmc1, Tmem69, Eif2ak4, Tbk1, Mansc1, Rps27, Nxt1, Nup107, Ifngr1, Tmed7,
Map3k15, Farp1, Ubald1, Kif14, Jarid2, Parp16, Gm10800, Basp1, Rps16, Slk, Ccdc146, Cdc23, Gid4, Tmco4, Fndc10, Setd5, Sfxn1, Trim71, Eif3f, Rock1, Mrps21, Lyar, Avl9, Stard6, Sart1,
Ptprn2, Tmod1, H2bc22, Raly, Slco4a1, Wbp1l, Ppp1r12b, Gm12258, Zbtb7c, Bmal1, Rnf19b, Hdac5, Acvr2b, Eeig1, Cripto, Mat2a, Rab2a, Slc61a1, Atp2b2, Cdkn3, Dbp, Pds5a, Sh3bgrl3, Bop1, Aplp1,
Ube2e1, Pogz, Usp19, Dxo, Cecr2, Mlec, Nme1, Gga1, G3bp2, Gmfb, Mllt3, Lrrc8b, Rybp, Hoxd13, Mtrf1l, Pilra, Myo1c, Cdkl2, Cks1b, Med15, Zbtb18, Entpd6, G430095P16Rik, Gm28042, Naxd,
Asb3, Birc2, Gprc5b, Ociad2, Erich2, Pde4a, Zfp729a, Phip, Fez1, Odc1, Pax2, Tarbp2, Wscd1, Atp5pb, Ppara, Drc5, Ing4, Vdac3, Rpap1, Rnf121, Dnajc9, Rad52, Gm17268, Rnmt, S100a9,
Zfp24, Qrsl1, C8g, Lamb2, Cox15, Anapc10, Pwp2, Aldh3a2, Traf2, Psmg3, Nr2f6, Bfar, Tbc1d24, Ccdc71l, Kctd2, Znfx1, Radil, Ahsa1, Acbd5, Klf10, Nsun2, Timm8a1, Tunar, Idh1, Clcn2,
Gm27021, Os9, Snx7, Ercc4, Papolb, Pitrm1, Ipo7, Rad23a, Cacna1c, Rora, Rbm19, Aaas, Higd1a, Spata22, Fkbp1b, Gsg1l, Glrx, Dhodh, Rnf11, Gm5475, Rasa3, Mx2, Smad4, Ptcd2, B3galnt2,
Yipf2, Bcl9l, Snx4, Slc39a14, Cenpx, Ssr2, Srl, Samd10, Ercc6l, Pdlim7, Tbp, Zbtb7b, Ramp2, Dusp16, Rgmb, Rangrf, Polr3b, Asph, Tcf24, Nr5a1, Exosc1, Cdc40, Zpld2, R3hcc1, Parpbp,
Phka1, Pias2, Wfdc2, H2bc27, 4930524J08Rik, Rpl36a, Rdm1, Tra2a, Cdca7l, B4galnt4, Ppard, Dock6, Cfl1, Emc4, Arfgap3, Gm5148, Ppm1f, Tamalin, Emc3, Hspa4, Tmed4, Rhot1, Etfdh, Atp6v0e, Cdc14a,
Zfp595, Otud7b, Spin4, Bmp2, Zfp524, Kdm4c, Sla, Cd226, Cbx2, Bmf, Azi2, Eef1akmt4, Kifc5b, Ccdc138, Slc24a3, Itsn1, Cracd, Dnajc25, Wdr48, Flrt2, Six1, Capza1, Csrp1, Zfp940, Usp47,
Pink1, Gal3st1, Naa11, Mrpl24, Arid3a, D8Ertd738e, Xpnpep3, Barhl1, Abca2, Rpl37, Igsf21, Tjp2, Abi1, Spic, Necab3, Elob, Plekhh3, Cops3, Asl, Ciao1, Gpam, Socs2, Ryr3, Retreg2, Zfp189,
Sestd1, Phf21a, Manf, Zfp715, Slc25a13, Zwint, Rab18, Abhd5, Stard10, Prickle4, Brpf3, Psmg4, Tcf7l2, Hivep3, Ddx1, Asb13, Zscan10, Cuta, Idi1, Prrg2, Shb, Afdn, Runx2, Secisbp2, Piezo1,
Lmtk3, Atraid, Herc3, Mcfd2, Atpaf2, Ptpn3, Gas7, Sf3b3, Arc, Ecd, Mier3, Nudt18, Bend6, Hnrnpc, Ipo8, Ippk, Krcc1, Fahd2a, Hpcal1, Trnt1, Mtln, Eci1, Dhps, Rgs2, Tmco1,
Fbxl19, Acox1, Yae1d1, Oxld1, Akt2, Fbxl7, Nek2, Eif3e, Xrcc4, Scaf4, Tex14, Fam3c, Trim6, Purg, Gm10306, Mrps18a, Inafm1, Hnrnpf, Slc39a9, Tmem179, Tex10, Hmg20a, Idh3g, Or52b4i, Dusp7,
Mrpl57, Acap3, Mtx2, Zbed4, Atp2b3, Slc44a1, Nkx6-2, Pkdrej, Myt1, Clint1, Rab11fip2, Homer1, Hmgn1, Depdc5, Thop1, Brcc3, Fignl1, Foxj2, Zswim9, Bbs10, Inhca, Nfatc2ip, Insyn2a, Cpsf2, Rasef,
Msh5, Pigl, Pofut4, Mff, Ppp1r12c, Fuz, Qrich1, Rmnd5b, Hgh1, Lyrm1, Med21, Xrcc2, Hdac10, Metrnl, Tmem184b, Odr4, Nedd4, Kctd1, Habp4, Vwa8, Cited4, Hnrnpul1, Unc119, Zfp94, Pml,
Gm12353, Aarsd1, Phospho2, Wac, Klhl18, Eif4h, Mib1, Rasgrp2, Cyfip1, Armc10, Hacl2, Cep170, Ift20, Oxa1l, Tmx1, Kxd1, Rad51c, Mboat1, Rbm4, Bcr, Polg2, Ubxn2a, Tusc3, Kcng2, Hacd3,
Nt5c3b, Pura, Sox30, Fam174c, Zscan12, Nudt2, Snrpa1, Zc3h10, Cyfip2, Ptpru, Nol4l, Atic, Pced1a, Fancf, Gfm1, Thrsp, Dync1h1, Ctnnd2, Hook1, Fgfr1, Mrpl44, Gas2l1, Bub1b, St13, Emsy,
Fam111a, Nelfe, Coq9, Accs, Shmt1, Pde9a, Hook3, Naa50, Nfkbia, Jade1, Pygo2, Osgep, Cdkn2a, Ric3, Psen2, Rnf128, Zdhhc16, Mtfr1l, Cd38, Ptprj, S100a6, Klhdc8b, Mrpl28, Nde1, Dbnl,
Trim36, Gars1, Lrguk, Ncam2, Lrch4, Ip6k1, Fkrp, Mapre3, G3bp1, Tlr3, Ripor1, Ass1, Isca1, Aga, Akr1a1, Hdac6, Ramac, Pfas, Cfap126, Rpl30, Bfsp1, Czib, Top2a, Heatr5b, Rgs3,
D3Ertd751e, Ythdf1, Apba2, Pdgfa, Malsu1, Wbp11, Rnf17, Nop16, Eaf2, Ttc9b, Ola1, Zw10, Ppp1r3d, Snrpb, Cacng4, Paip2, Pqbp1, Cdk5r1, Zbtb3, Inafm2, Gm9945, Gabra4, Dis3, Tfcp2l1, Ttc1,
Unc80, Myl6b, Tnip1, Rbx1, Boc, Rps15a, Hspa14, Rhbdd1, Fn1, Cbln3, Zfp384, Isoc2a, Ppp2r5b, Prpf39, Pemt, Galr3, Depdc7, Cnksr2, Gfpt1, Cklf, Eny2, Map1lc3a, Smcr8, Fam222b, Myo5a,
Abhd18, Gdap2, Nfasc, Dab1, Sh3pxd2a, Uvssa, Bod1, Tbx1, Slc36a4, Zcchc8, Ddx42, B4galnt3, Esd, Sf3b6, Bach1, Mrpl51, Gpr85, Gm16253, Zfp655, Plcb4, Rxylt1, Zfp91, Slc52a2, Uba3, Bcl2l1,
Wdpcp, Tcerg1, Idua, Trit1, Chfr, Plod2, Gmeb2, Tspan15, Phf8, Abraxas2, Uqcc5, Tm2d3, Eif2ak3, Ppp6r1, Cd81, Pgap4, Tipin, Kctd9, Kcna3, Cep55, Zfp936, Casp8ap2, Abt1, Slfn8, Trim59,
Pom121, Yme1l1, Atp7a, Chrac1, 4933428G20Rik, Cep95, Ppp1r3e, Frmd4a, E2f5, Kank2, Slc6a4, Stk3, Frat1, Cpne1, Churc1, Commd6, Actr5, Eef1b2, Cul4b, Prkacb, Arhgef16, Vcl, Zbtb12, Calhm5, Kcnma1,
Coro1b, Fgd5, Nptn, St3gal4, Cdc7, Adora2b, Sema6c, Cracdl, Igfbp4, Arl8b, Mis18bp1, Cyp51, Stpg2, Galnt13, Slc35b2, Tspoap1, Tmem209, Sh2d5, Usp3, Usp28, Plxdc1, Nrn1l, Rab11fip1, Hps1, Ociad1,
Cdc123, Ahctf1, Gm5113, Zfpm2, Il1rap, Selenon, Zcchc4, Tdrd7, Lrrc49, Sh3yl1, AI987944, Snapc3, Uhrf1, Cyp4f16, Dnttip1, Sun2, Klhl15, Pafah1b2, Fndc3a, Pds5b, Pmpca, Akap13, Zfp799, BC024978, Uimc1,
Ccdc43, Ykt6, Bcl2l12, Nudt1, Nudt16l1, Apoo, Trmt112, Eif2s3y, Slc25a25, Cdc37l1, Gm21985, Ppp1r16a, Brdt, Rogdi, Mb21d2, Gramd2a, Lasp1, Rmc1, Vps37b, Mknk1, Engase, Dkc1, Mtr, Zfp358, Sesn2,
Garin5a, Keap1, Rnf220, Mpv17l2, Atg7, Hgs, Adh7, Adat3, Kdelr3, Adam22, Osbpl1a, Adck1, Git2, Rbmxl2, Snai3, Zfp748, Gpatch11, Mrps30, Ep400, Pkn1, Rpf2, Rbm4b, Pmf1, Angel2, Fam91a1,
Enpp3, Mplkip, Gm5468, Melk, Smyd3, Set, Fancd2, Agtpbp1, Sdhaf3, Mns1, B930094E09Rik, Sptbn4, Il6ra, Cdk17, Dpy19l3, Snx9, Hmgb3, Scamp3, Paip2b, Atp2b1, Atp10a, Zswim1, Rrp7a, Erfe, Mrrf,
Klf11, Smn1, Mdk, Gcn1, Aplf, Usp6nl, Ldlrap1, Senp5, Anapc7, Zfp68, Thap11, Lmna, Ptprd, Stt3a, Fto, Ptges3, Cdip1, Vps9d1, Eif1a, Skp1, Spred1, Rbm22, Dnajc17, Carnmt1, Dlg1,
Ighmbp2, Tpcn2, Ankle2, Klhl2, Rnf157, Odf2, Slc35d1, Kif13b, Fkbp9, Sumo3, Cirsr, Sox1, Foxd2, Zfp580, Rab33b, Capns1, Gnao1, Eif6, Slc19a2, Kifbp, S1pr4, Traf1, Wdr83os, Ly75, Hipk1,
Alkbh6, Tmem45a, Hat1, Calr3, Mterf4, Sumo1, Gfpt2, Gm9903, Dmxl2, Lif, Cd24a, Tmigd3, Nenf, L3mbtl2, Donson, Gm2381, Setd1a, Lgalsl, Ergic3, Itpa, Fbxl16, Dvl1, Ctsz, Zfp276, Tmem50b,
Akr1b1, Slc6a9, Armc1, Fbxo22, Gna13, Nhlrc1, Polr2k, Klhl29, Uqcc6, Ccdc171, Uty, Ngef, Fam114a1, Xpot, Tmem41b, Scarb1, Wdr46, Ctnnd1, Gypc, Nars2, Ywhab, Srsf6, Ywhae, Ttbk1, Tmem144,
Nsfl1c, Mtfr2, Slc35e2, Fem1b, Wdfy3, Gypa, Cyren, Kpna4, Ift52, Txndc15, Idh3a, Caskin1, Cacna1a, Smg6, Gmps, Slc25a14, Lingo3, Zfp954, Fhod3, Zfp65, Acad8, Itgb4, Rabl6, AY074887, Peak1,
Lrrk1, Kbtbd6, Fbxo8, Popdc1, Mphosph8, Rrp8, Rwdd2a, Gnpat, Lin52, Sh2b1, Ube2r2, Khsrp, Spg11, Supt5, Nosip, Xpnpep1, Nr2f2, Csgalnact2, Egr1, Fam184a, Skic3, Ndufa11, Tex2, Mast1, Tcf19,
Zbtb14, Rabl3, Nxph4, Rbm12, Rpn2, Grb2, Septin7, Tmem258, Uba5, Lysmd3, H2bc21, Poli, Ciart, Alad, Recql, Tspan4, Ybey, Dusp10, Dipk2a, Bik, Cryzl2, Pfkfb1, Tia1, Dcakd, Nfyc,
Slc35e1, Tmcc3, Ptgir, Gm20696, Pam16, Zc3h4, Anapc15, Klhl17, Epn2, Thrap3, Nfkbil1, Zbtb25, Cirbp, Mest, Stmn1, Mcts1, Rcn3, Dcaf11, Trappc4, Taf13, Fam181b, Alg12, Slc29a1, Fnbp4, Rtn2,
Acsl3, Cox11, Ddx54, Ints7, Mageb16, Atp6v1e2, Add3, Pcid2, Papss1, Dnajc8, Nus1, Sgo2, Slc2a12, Flnb, Foxp4, Cmtm6, Gm5089, Wdr75, Sass6, E030030I06Rik, Rpa3, Pitpnb, Mon1a, Rpsa, Hcfc1,
Ttf2, Zfp382, Dnai1, Rnf168, Usp49, Mms22l, Atp6v1h, Vbp1, Azin1, Zkscan5, Tpm1, Iqck, Adarb1, Tcf12, Sema3g, Caprin2, Plgrkt, Frg1, Pomt2, Aqp3, Mroh8, Eapp, Tnpo3, Tspan12, Lin37,
Atg13, B3galnt1, Nek4, Slc29a4, Zfp93, Senp8, Ccdc93, Irs2, Gtpbp3, Gpr137c, Socs6, Rarg, Prdm10, Reps1, Lyst, Rrp9, Rnaseh2b, Coq7, Shc1, Farp2, Rrp15, Atp6v1a, Plcd3, Dclk2, Arid3b,
Doc2b, Boll, Ube2t, Actl6b, Foxn2, Hipk3, Hmgcr, Slc12a7, Ldhb, Rpl23a, Tedc1, Ndufa6, Ddi2, Stk39, Gm42688, Sqle, Rac3, Chn1, H2ac12, Rflnb, Plekhd1, Usp35, Txnip, E4f1, Cpeb2,
Zmpste24, Cttnbp2nl, Ttll12, Chek1, Zfp788, Hhat, Pla2g4e, Rgs7, Syvn1, D5Ertd579e, Tnpo2, Pitpnc1, Dux, Narf, Snn, Zfp622, Wscd2, Polr3k, Foxj3, Chst8, Gbp7, Peg3, Adgrl1, B2m, Irf1,
Rhobtb1, Slc25a46, Kif1c, Entrep2, Cradd, Phb1, Rps5, Mef2d, Slc25a15, Nrg1, Ulk2, Cbfa2t3, Adam9, Gm527, Kansl3, Cnot6l, Gng5, Creld1, Katnal2, Tsen34, Chuk, Baiap2, Rspo4, Taf12, Hbegf,
Gprc5c, Gpc2, Dctn4, Hectd2, Epo, Zbtb11, Yipf1, Ccdc57, Prkag2, Rnf181, Stk35, Wrap53, Pou2f1, Ccdc73, Rsad1, Mvb12b, Csnk1a1, Atr, Mtmr2, Farsa, Hras, Ticrr, Epb41l4b, Fdx2, Pfkl,
Slc31a1, Mon1b, Kcnab2, Pkd2l2, Gps2, Pde3b, Fzd10, Cdk20, Selenoi, Tm6sf1, Grhl1, Btbd6, Spata6, Ank, Apc2, Fyb1, Atp5mc2, Atad5, Dpp3, Fam90a1b, Mex3c, Lrp12, Mcm4, Afg3l2, Rraga,
Cops8, Gm28557, Agap3, Fbxo6, Gtpbp10, Irf2bp2, Hprt1, Lrch1, Dazap1, Baz2a, Cdh2, Mlkl, Pik3r2, Pnck, Rps3a1, H2ac13, Ogdh, Rps8, Tek, Phactr4, Bex3, Kcnk3, Tbl1x, Nol7, Cdk19,
Tmem129, Hnrnph2, Utp14b, Fam161a, Lpar1, Slc75a1, Usp53, Ppp1r1c, Tnfrsf9, Polr2i, Tgs1, Sdhaf4, Chac2, Polr1e, Orc3, Hdgf, Asic2, L2hgdh, Ctbs, Fam124a, Ccdc88a, Bzw1, Ccdc71, Eya2, Glo1,
Snrpb2, Cadps2, Btbd8, Slc22a23, Sec22c, Atp6v0c, Tada1, Bag4, Ttpal, Kctd12, Zfp157, Mtarc2, Prkar1b, Fxn, Wdsub1, Elp4, Slc38a10, Gm3604, Gm28043, Neil2, Trim27, Timp3, Sec24c, Trib1, Mars2,
Klhdc4, Atp6v0a2, Cabin1, Dusp19, Kcnh3, Sema4g, Rsbn1l, Zfp526, Nipa2, Pimreg, Orc4, Uggt2, Neurog3, Timm22, Fam171a2, Mocs2, Ankrd44, Gpd1l, Trmt2b, Imp4, Rpl6, Ppp1cb, Spred2, Fras1, Otud3,
Ccdc9, Aamdc, Stxbp4, Sirt1, Ttc38, Jun, Mgat1, Poc1a, Exosc2, Mkrn1, Lrrfip2, Pde5a, Fbxo10, Arhgdib, Phf20, Cdk7, Paxx, Mta2, Pi4k2b, Ints4, Myh9, Rln1, Xrra1, Erbin, Edf1,
Spout1, Insm1, Slc25a28, Nit1, Mindy2, Ino80b, Gsdmd, Zbtb5, 4933424G06Rik, Ptrh1, Phf6, Nudt14, Adam10, Sst, Rpl11, Yif1b, Abcg2, Ube2i, Gm28778, Ciao2b, Iqsec2, Mindy4, Zfp329, Rgl2, Sac3d1,
Eef1akmt2, Rasa2, Cacng7, Hmces, Uggt1, Nanog, Ing5, Cd109, Sae1, Ap5b1, Azin2, Gorab, Mark1, Traf7, Hip1, Rttn, Trank1, Il4i1, Slco6d1, Rprd2, Nherf2, Mapk1ip1, Ccnj, B3gnt7, Uqcc1,
Faah, Alg14, Pdgfb, Chtf8, Pip5k1b, Trim34a, Ccl6, Zfp236, Slc35a1, Trmo, Cmtm4, Tmem43, Slc25a3, Bhlhb9, Hbs1l, Fzd6, Cnot7, Lmo2, Zmym2, Cops4, Fut10, Polr1c, Nadk2, Cavin3, Zfp830,
Spata17, Afg3l1, Nvl, Eif1, Snx12, Kif7, Ythdc1, Mtg1, Ptprk, Hs6st1, Pdrg1, Ube3a, Tbc1d31, Senp1, Nedd1, Prim1, Arhgap29, Nipsnap1, Elovl2, Commd1b, Commd10, Meiosin, Ubap2l, Col18a1, Aak1,
Tpt1, Dtx2, Tbc1d15, Emid1, Bnip2, Osbpl2, Decr1, Map3k11, Tspan13, Znrf1, Aldh1a2, Rad54l, Oas1b, Csrp2, Mau2, Inpp5f, Cherp, Pfdn2, Gm9925, Tssc4, Lrp4, Calm2, Erp44, Nt5c, Bak1,
Cebpzos, Bod1l, Stt3b, Ntf5, Tomm22, Oas1e, Ddx47, Map2k2, Riox2, Mtmr12, Tuba1c, Kdm1b, Cltc, Glcci1, Fam3b, Zc3h15, Mettl25, Slc17a7, Urb1, Bpgm, Larp6, Kif17, Ddx55, Ptrh2, Klhl11,
Adnp2, Mrps35, Bphl, Ezh2, Ccdc69, Khdrbs1, Ppm1b, Rpl22, Gpalpp1, Nsd2, Zfp7, Slc66a2, Igf1r, Zfp119b, Dhx36, Aff2, Dlgap4, Bid, Cln3, Cyb5r1, Rbm33, Slc26a11, Dhx8, Heatr6, Mrpl58,
Nrbp1, Mxi1, Tbrg1, Stk38, Ncoa5, Nsg1, Nradd, Hck, Ddx18, Lsp1, Pygo1, Adck5, Fip1l1, Gabbr1, Chaf1a, Sprn, Vapa, Abcf3, Rad51ap2, Fhdc1, Golga5, Pdcd5, Dock9, Psmd7, Gcfc2,
Esyt3, Sde2, Ephb3, Rab15, Tmem198, Rnf123, Cct5, Cct6b, Prrc2c, Hmox2, Usp46, Arsa, Cox6b2, Mtnd2, Rela, Mxra7, Plrg1, Dgkd, Etfrf1, Syncrip, Aldoa, Krr1, Isg20, F10, Grik4,
Eef1a1, Nebl, Tlcd1, Atp13a2, Pgam5, Hdgfl2, Cep290, Cog3, Zfyve9, B4galt5, Ing2, Slc7a6, Lrrc34, Wdr11, Ntpcr, Spmip10, Dpp4, Aim2, Hspbp1, Mthfsl, Trp53i13, Ivd, Rap1a, Mapda, Tgfa,
Abhd12, Msl3, Slc66a3, Hspb1, Ikzf3, Rpl32, Parp9, Pold3, Ten1, Yju2b, Ubn2, Adprh, Asf1a, Cxcl2, Recql4, Glb1, Ascc2, Plk3, Rpl38, Gbe1, Fchsd1, Sft2d2, E2f3, Extl3, Kiaa0895,
Lipt1, Pold2, Nfib, Fam171b, Poglut2, Uqcr11, Noc4l, Cbx7, Zfp346, Dek, 9030612E09Rik, Hivep1, Lyrm2, Prpf6, Rce1, Impdh1, Bltp1, Pank1, Atp6v0d1, Tbx3, Mllt1, Oip5, Slc5a3, Rhou, Mbd3,
Dnaaf1, Eeig2, Ankrd60, Polr2j, Lipt2, Rpp25l, Dcaf8, Dynlt4, Art5, Fbxo30, Snx33, Pyroxd1, Dlgap5, Trpv2, Hnrnpk, Mybbp1a, Rhob, Chd9, Kazald1, Fzd1, Dot1l, Cldnd1, Tmem97, Zfp398, Cdh22,
Aldh1l1, Brd7, Vcf2, Pigc, Phldb1, Polq, Bnip1, Zfp932, Gm29609, Zfp13, Asb16, Faap20, Eda2r, Zfp607b, Cuedc2, Lrrc63, Strn4, Atg4d, Tsc2, Rnf149, Mthfd1, Ero1a, Gng2, Tmem143, Ddx11,
Tet3, Sack1d, Elf4, Cacnb4, Hps4, Gskip, Epb41, Glg1, Fndc3b, Flna, Hycc2, P4ha3, Mgst3, H2bl1, Ubqln1, Neu1, Mri1, Zfp286, Ndufa10, F2rl1, Otud1, Sgcd, Hddc3, Bag6, Tmem116,
Ccdc39, Tspo2, Ttll5, Usp8, Mospd2, Lrmda, Rimklb, Brd3, E2f8, Zfp941, Luc7l, Nrcam, Arhgap24, Slc24a4, Tab3, P4ha1, Tmem135, Ubl4a, B4galt1, Tmem219, Fech, Tigar, Gpx1, Ccnb2, Sfr1,
Psmd3, Lss, Yrdc, Ninl, Gstcd, Herpud1, Rabggta, Ccs, Dock1, Rnf113a2, Ushbp1, Plekha7, Pbk, Rbbp4, Eri3, Irf7, Rilpl1, Pcx, Tpr, Zbtb48, Rps28, Rmdn1, Eef1g, Mertk, Romo1,
Ppp3r1, Nrde2, Hdac7, Crtc3, Nfx1, Rbm48, Nars1, Ldlrad3, Camk2n2, Rbm12b2, Dlx4, Casp2, Zbtb41, Diaph2, Bmpr2, Sepsecs, Oxsm, Cnnm3, Slc25a51, Tesmin, Synj1, Gm21738, Ccdc30, Pex6, H1f10,
Psmb1, Stxbp5, Cdc42se1, Entrep1, Grpel1, Stom, Sack1h, Prps1l3, Tedc2, Aldh2, Espl1, Abhd6, Gm28269, Zswim7, Spint2, Pxmp2, A4galt, Lrp3, Nos1ap, Sack1g, Pcf11, Dync2h1, Card10, Bok, Tti2,
Axdnd1, Pam, Slc16a1, Synm, Sanbr, Tubg1, Macroh2a1, Gjc1, Tomm7, Tst, Clp1, Prpsap2, Nr2c2ap, Grtp1, Sack1f, Memo1, Pard3b, Yod1, Lin28a, Scn8a, Zfp974, Ate1, Tmem192, Ppie, Osgin2,
Irf3, Sh3rf3, Mpst, Syne2, Spcs2, Gm17535, Plec, Bloc1s3, Crkl, Tmbim1, Rfx1, Ark2c, Heatr3, Fndc4, Acvr1c, Hibch, Morc3, Lhx2, Mknk2, Pank4, Kdelr1, Foxl3, Nfkbid, Rars1, Natd1,
Amer2, Fbxl9, Wnt7b, Dnal1, Thnsl1, Ube2d2a, Cyth2, Ankrd37, Tle1, Ankrd63, Camkmt, Eif2d, Mat2b, Zfp872, Trim32, Casp9, Chchd3, Mapk7, Cenpv, Tmem266, Edem3, Pcdh15, Disp1, Psme3ip1, Hnrnpl,
Dok6, Rab34, D16Ertd472e, Brd8, Siah1a, Sptssa, Marchf7, Slc40a1, Arhgap45, Ptp4a3, Ctbp1, Mcu, Sbk1, Rab8a, Rtca, Xkr4, Esyt1, Zfp521, Huwe1, Fbxl17, Zfp981, Fam107b, Ndufaf2, Klhl28, Ly6e,
Focad, Gps1, Hsp90b1, AW554918, Cald1, Yars1, Tmem263, Ube2l6, Ngdn, Pon3, H1f3, Kmt2d, Triap1, Dcaf13, Socs1, Ltn1, Fam217b, Klf9, Ufl1, Srgap2, Vps13d, Cert1, Rdx, Cnih3, Rcor3,
Epm2aip1, Tm9sf4, Sall4, Grhpr, Arnt2, Gabpb2, Mill2, Tmem121, Chek2, Cd59a, Ammecr1, Jag2, Tmem101, Imp3, Cars1, Inpp5a, Glt8d1, Ppm1h, Rassf2, Mageb3, Taf5l, Caprin1, Arhgef9, Map7d2, Nom1,
Catsperd, Chadl, Lctl, Sp1, Rimkla, Etv4, Ppil1, Cep85, Scnm1, Abl1, Txlnb, Vit, Entpd7, Far1, Ubxn11, Smpd5, Trabd, Zxdc, Dipk1c, Usp16, Txnrd2, Gm11175, Dus1l, Palb2, Pja2,
Prrt2, Vamp1, Fbxo7, Ranbp3, Bin1, Ssr3, Trmt10c, Pdcd11, Gpr107, Cdk14, Selenos, Syngr4, Apc, Mtch2, Gba1, Plxna4, Sipa1l3, Psmd14, Dzip3, Trim3, Zbtb40, Cdk1, Odad4, Serbp1, Anks1,
Cipc, Dlgap1, Ccdc191, Ubl3, Foxo4, Tbl2, Zpbp, Dvl3, Adgrb2, Crtc1, Mastl, Slc25a17, AA474408, Crlf3, Il10ra, Cars2, Mamstr, Per1, Lhfpl6, Gas1, Zfp90, Ap5z1, Mast4, Eme2, Rnf145,
C1d, Git1, Tlcd5, Rccd1, 1810062G17Rik, Pafah1b1, St3gal3, Katna1, Polr3h, Spata13, Zfp790, Zfp787, Kcnd2, Magi1, Nudt21, Atp8a1, Gen1, Htra1, Smc2, Auts2, Nupr1, Slc35d2, Slc7a6os, Csmd1, Evi5l,
Zfp446, Tsen2, Uba52, Uqcrc1, Sirt2, Gtf2h1, Acd, Vps26b, Ccdc34, Abcb7, Ptprb, Tufm, Cers6, Cadps, Ankrd52, Midn, Mzt2, Stpg3, Twf1, Pgrmc2, Zfp771, Dcph1, Moap1, Nemp1, Rft1,
Ndufs5, Mia2, Zng1, Top3a, Ift25, Shisa9, Tm7sf3, Fat1, Pomt1, Rab43, Snrnp48, Ccdc38, Prss36, Arhgap31, Harbi1, Ddx19b, Lrrn2, Mapt, Dglucy, Fam117b, St8sia6, Tmem94, Aimp1, Tbrg4, Bhlhe40,
Arap1, Tarm1, Nkapd1, Atp1a1, Rab5c, Myo3b, Maf, Lsm8, Tpi1, Kdm8, Ark2n, Cramp1, Zbtb49, Rims2, Tctn1, Gm20695, Coxfa4, Atrn, Prdx1, Nr1d2, Rabep2, Ptpn21, Dclre1a, Gm6658, Gbp5,
Prickle2, Polr1b, Fam32a, Fmr1, Gm26965, Nipal2, Eif1ax, Prima1, Nmnat1, Hoxa13, Ndufs1, Myo6, H2bc7, Ankrd27, Hace1, Dsel, Pts, Pdcd7, Eml4, Xrcc3, Elp5, Mtrex, Ipo4, Gid8, Smad9,
Nlrx1, Tcaf1, Ace, Sharpin, Zfp275, Fbrsl1, Dtwd2, Ormdl1, Arhgef2, Gucd1, Pwp1, Emc7, Qpctl, Tubb6, Prkra, Kif9, Cc2d1b, Ndufc1, Cers2, Nsmce4a, Taf1, Gnaq, Asap1, Prelid3b, Gstm1,
Carf, Fnbp1l, Dusp11, Pdss2, Snta1, Cic, Sco2, Plekhg2, Rad18, Spg21, Obsl1, Gm10715, Septin1, Fgfrl1, Chrdl2, Mrps31, Vps8, Utp14a, Gatc, Ap1g1, Sbf2, Qser1, Aar2, Txndc11, Kmt2e,
Zfp266, Golga3, Crebzf, Gnptab, Med17, Emd, Plekha3, Ddx59, Pbxip1, Rbl2, 4931422A03Rik, C2cd4b, Timcc, Fen1, Inip, Rad50, Zbtb9, Dok7, Pdss1, Iars1, Slc39a6, Mylip, Kbtbd7, Mrpl17, Hlx,
Ramacl, Ppdpf, Nle1, Lhfpl2, Mrpl38, E2f2, Pgrmc1, Cdc42ep3, Slc25a1, Atp5mk, Zmat3, Sugct, Mospd1, Zbtb37, Mul1, Necap2, Alkbh1, Mrpl20, Cdk5rap3, Exog, Gpi1, Dagla, Ttll13, Cbx6, Pigu,
Depdc1b, Trmt5, Parp8, Scamp2, Dcaf17, Khnyn, Cox5b, Pelp1, Ufsp2, Suclg1, Exoc2, Mtor, Etfa, Dguok, Tmem47, Vkorc1l1, Gas2l3, Ptpn7, Prpf4, Mcm3ap, Myo1g, Cdc6, Fam110b, Map2k5, Prkab1,
Arfgap2, Zmynd12, Tcta, Irf2, Gmds, Nfkb2, Aatk, Yipf3, Nipsnap3b, Fdft1, Arih2, Cdkal1, Pstk, Pitpna, Polb, Slain1, Hscb, Atp5f1e, Cd274, Atp2a3, Rspo1, Cenpn, Arcn1, Wars1, Rab40c,
Or6c202, Cenpu, Nup93, Cgn, Ap1b1, Psmd12, Lamtor5, Rabgap1l, Rad21, Dmxl1, Cnih4, Zbtb33, Tomm40l, Nrg4, Hspa5, Ice2, Rplp2, Dnajb11, Phospho1, Gipc3, Rmi1, Urod, Shbg, Galk2, Agps,
Rftn1, Pcnt, Ak6, Polr2e, Tmed3, Pccb, Rnf130, Mthfsd, Scai, Usp42, Edc4, Gm5464, Dgkz, Mrps14, Susd6, Colec12, Napepld, Lrrc58, Sdc3, Clcf1, Gdi1, Pnpla7, Rad23b, Lars2, Kctd7,
Ppme1, Ern1, Mcm10, Atp10d, Psme4, Ciao3, Nsmce3, Enox2, Galns, Slc25a5, Lonrf1, Nacc1, Aen, Tmcc2, Impa2, Pxn, Acp5, Gpr12, Rfc4, Aoah, Mpc1, Cacnb3, Uqcrq, Them4, Rmnd5a,
Armcx6, Psma6, Sbf1, Rnpc3, Fmnl2, Zfyve19, Morn5, Derl3, Mettl22, Usp31, Ddx3x, Srgn, Mettl1, Mgme1, Ccdc85b, Slc25a35, Ccdc102a
